ZNF205 (Homo sapiens): relations recorded in curated interaction databases

ZNF205 interacts with APEX1 (BioGRID) [PMID 28986522]; C8orf33 (IntAct/BioGRID) [PMID 21900206]; CALCOCO2 (IntAct/BioGRID/HPRD) [PMID 16189514]; CCDC85B (IntAct/BioGRID/HPRD) [PMID 16189514]; CDC37 (IntAct/BioGRID) [PMID 21900206]; GOLGA6L9 (IntAct/BioGRID) [PMID 32296183]; H4C1 (BioGRID) [PMID 30804502]; H4C11 (BioGRID) [PMID 30804502]; H4C12 (BioGRID) [PMID 30804502]; H4C13 (BioGRID) [PMID 30804502]; H4C14 (BioGRID) [PMID 30804502]; H4C15 (BioGRID) [PMID 30804502]; H4C16 (BioGRID) [PMID 30804502]; H4C2 (BioGRID) [PMID 30804502]; H4C3 (BioGRID) [PMID 30804502]; H4C4 (BioGRID) [PMID 30804502]; H4C5 (BioGRID) [PMID 30804502]; H4C6 (BioGRID) [PMID 30804502]; H4C8 (BioGRID) [PMID 30804502]; H4C9 (BioGRID) [PMID 30804502]; HDAC6 (IntAct/BioGRID) [PMID 21900206]; HNRNPH1 (BioGRID) [PMID 26760575]; ILK (IntAct/BioGRID) [PMID 21900206]; MAPK6 (IntAct/BioGRID) [PMID 21900206]; MDFI (IntAct/BioGRID/HPRD) [PMID 16189514].
ZNF205 interacts with MEST (IntAct/BioGRID) [PMID 21900206]; PICK1 (IntAct/BioGRID) [PMID 32296183]; RNF4 (BioGRID) [PMID 29180619]; TNS2 (IntAct/BioGRID) [PMID 32296183]; TRAF2 (IntAct/BioGRID/HPRD) [PMID 16189514]; TSGA10 (IntAct/BioGRID) [PMID 32296183]; UBQLN2 (IntAct/BioGRID) [PMID 32296183]; UBQLN4 (IntAct/BioGRID/HPRD) [PMID 16713569]; WT1 (IntAct/BioGRID) [PMID 21900206].